Organism: Mus musculus
Source: Gene Ontology annotations
Aspect: biological process
Evidence codes: IBA biological aspect of ancestor; IDA direct assay; IEA electronic annotation; IMP mutant phenotype; ISO sequence orthology

Genes annotated directly (3):
- Mfsd2a: involved in, IDA PMID:24828044; IMP (occurs in plasma membrane; occurs in endothelium of capillary; has target start location external side of plasma membrane; has target end location cytoplasmic side of plasma membrane) PMID:26005868; IDA PMID:34349262; IEA; 1 more
- Pla2g10 (phospholipase A2, group X): acts upstream of or within, ISO PMID:15927955
- Spns1: involved in, IMP (has input lysophosphatidylethanolamine; has input lysophosphatidylethanolamine zwitterion) PMID:36161949; IBA; IEA

GO term: lysophospholipid transport
The directed movement of phospholipids into, out of or within a cell, or between cells, by means of some agent such as a transporter or pore. A lysophospholipid is a phospholipid that lacks one of its fatty acyl chains; it is an intermediate formed during digestion of dietary and biliary phospholipids.
Identifier: GO:0051977
Parent terms: is a phospholipid transport; is a carbohydrate derivative transport
Child terms with annotated genes: lysophospholipid translocation (1)
